Compound: A 127722
Species: Homo sapiens
Database: Probes & Drugs

Targets (7):
- DRD4 (dopamine receptor D4): biochemical pActivity 5.72
- EDNRA (endothelin receptor type A): cellular pActivity 7.2
- EDNRB (endothelin receptor type B): biochemical pActivity 5.75
- APLNR (apelin receptor): cellular pActivity 5.47
- FFAR4 (free fatty acid receptor 4): cellular pActivity 5.41
- SIGMAR1 (sigma receptor chaperone 1): biochemical pActivity 5.55
- TSPO (translocator protein): biochemical pActivity 6.74
